Relations of Homo sapiens ARMT1 in MSigDB transcription factor motif sets, through Pathway Commons

ARMT1 has its expression controlled by ARNT; MAX; MYC.